Organism: Macaca mulatta
Source: Gene Ontology annotations
Aspect: cellular component
Evidence codes: IBA biological aspect of ancestor; IEA electronic annotation

Genes annotated directly (2):
- DCTN1 (dynactin subunit 1): part of, IEA; IBA
- PAFAH1B1 (platelet activating factor acetylhydrolase 1b regulatory subunit 1): part of, IEA; IBA

Genes annotated directly: part of, IEA (15):
- DCTN3 (dynactin subunit 3)
- DYNLL1 (dynein light chain LC8-type 1)
- DYNLL2 (dynein light chain LC8-type 2)
- EML1 (EMAP like 1)
- EML2 (EMAP like 2)
- FNTB (farnesyltransferase, CAAX box, beta)
- GABARAP (GABA type A receptor-associated protein)
- HDAC6 (histone deacetylase 6)
- LOC696443
- MEFV (MEFV innate immunity regulator, pyrin)
- NDEL1 (nudE neurodevelopment protein 1 like 1)
- SHTN1 (shootin 1)
- SPTBN5 (spectrin beta, non-erythrocytic 5)
- TRIM54 (tripartite motif containing 54)
- TTBK1 (tau tubulin kinase 1)

Genes annotated directly: part of, IBA (5):
KIF4B MAP1A MAP1S MAP1B KIF4A

Further genes annotated to more specific terms (108):
ACTR10 ACTR1A ACTR1B AURKA AURKB BIRC5 BORCS5 CDCA8 DCTN2 DCTN4 DCTN5 DCTN6 DNAAF19 DNAH1 DNAH10 DNAH12 DNAH2 DNAH3 DNAH5 DNAH6 DNAH7 DNAH8 DNAH9 DNAI1 DNAI2
DNAI3 DNAI4 DNAL4 DNHD1 DRC2 DYNC1H1 DYNC1I1 DYNC1I2 DYNC1LI1 DYNC1LI2 DYNC2H1 DYNC2I1 DYNC2I2 DYNC2LI1 DYNLRB1 DYNLRB2 DYNLT1 DYNLT2 DYNLT2B DYNLT3 DYNLT4 DYNLT5 H9H3J4 HAUS1 HAUS2
HAUS3 HAUS4 HAUS5 HAUS6 HAUS7 HAUS8 INCENP KATNA1 KATNAL1 KATNB1 KATNBL1 KIF12 KIF13A KIF13B KIF14 KIF15 KIF16B KIF18A KIF18B KIF19 KIF1A KIF1B KIF1C KIF20A KIF20B
KIF21A KIF21B KIF22 KIF23 KIF25 KIF27 KIF2A KIF2B KIF2C KIF3A KIF3B KIF3C KIF5A KIF5B KIF5C KIF6 KIF7 KIF9 KIFAP3 KIFC1 KIFC2 KIFC3 KLC1 KLC2 KLC3
KLC4 NDE1 NME8 NPHP3 POLN SELENOI SNX4 TPR

GO term: microtubule associated complex
Any multimeric complex connected to a microtubule.
Identifier: GO:0005875
Parent terms: is a protein-containing complex; part of microtubule cytoskeleton
Child terms with annotated genes: dynactin complex (8); kinesin complex (44); katanin complex (4); dynein complex (41); chromosome passenger complex (6); HAUS complex (9)
